Hypoplasminogenemia ORPHA:722
Homo sapiens, Enrichr library Orphanet Augmented 2021

Set type: genes associated with a disease
Resource: http://www.orphadata.org/

Genes (101):
C8B, ABCG8, CYP4A22, FMO5, CYP4A11, APOA2, C9, HP, GYS2, CPN2, CCL16, SLC22A7, CYP3A4, ITIH1, C4BPA, A1CF, APOF, F13B, SERPINC1, SLC22A10, LECT2, SLC22A9, RDH16, KNG1, SERPINA4,
C8A, F2, FGA, SERPINA7, APOH, F9, APCS, CPB2, TAT, ACMSD, APOA5, CYP3A7, UPB1, SLC17A1, MASP2, HRG, SLC17A2, UGT2B4, ANGPTL3, LPA, PON1, UGT2B10, C4BPB, LEAP2, C3P1,
SLC25A47, HAO2, ABCG5, DAO, APOC3, ITIH2, ALB, G6PC1, UGT1A1, SULT2A1, PRODH2, GLYAT, LIPC, CFHR5, SERPINA10, F11, ALDH8A1, SLC2A2, AFM, FGB, HPR, ORM2, HAO1, SLC17A3, CYP1A2,
SMLR1, AKR1C4, ADH4, PLG, SLC10A1, ACOT12, CYP2C9, DIO1, PLGLB2, CCND2P1, UGT2B27P, BHMT, GC, AGXT, NAT8, PLGLB1, CRP, CYP8B1, SLC22A25, MBL2, AGXT2, CFHR2, ACSM2B, CYP2E1, ACSM2A,
UGT1A9
